Organism: Sus scrofa
Source: Gene Ontology annotations
Aspect: biological process
Evidence codes: IBA biological aspect of ancestor; IEA electronic annotation

Genes annotated directly (2):
- SLC23A3 (solute carrier family 23 member 3): involved in, IEA
- SLC29A2 (solute carrier family 29 member 2): involved in, IBA; IEA

GO term: hypoxanthine transport
The directed movement of hypoxanthine, 6-hydroxypurine, into, out of or within a cell, or between cells, by means of some agent such as a transporter or pore.
Identifier: GO:0035344
Synonyms: 6-hydroxypurine transport; hypoxanthine transmembrane transport
Parent terms: is a purine nucleobase transport
